dendritic cell differentiation (GO:0097028)
Homo sapiens, miEAA, GO Annotations indirect mature

microRNAs (103):
hsa-let-7a-5p, hsa-let-7b-5p, hsa-let-7c-5p, hsa-let-7d-5p, hsa-let-7e-5p, hsa-let-7f-5p, hsa-let-7g-5p, hsa-let-7i-5p, hsa-miR-1-3p, hsa-miR-10a-5p, hsa-miR-10b-3p, hsa-miR-10b-5p, hsa-miR-122-5p, hsa-miR-124-3p, hsa-miR-1252-3p, hsa-miR-1285-5p, hsa-miR-1304-3p, hsa-miR-143-3p, hsa-miR-143-5p, hsa-miR-150-5p, hsa-miR-155-5p, hsa-miR-187-5p, hsa-miR-190a-3p, hsa-miR-205-5p, hsa-miR-221-3p,
hsa-miR-222-3p, hsa-miR-24-3p, hsa-miR-26b-5p, hsa-miR-3122, hsa-miR-3135b, hsa-miR-3148, hsa-miR-3163, hsa-miR-32-3p, hsa-miR-329-3p, hsa-miR-335-3p, hsa-miR-335-5p, hsa-miR-339-5p, hsa-miR-340-5p, hsa-miR-34a-5p, hsa-miR-34c-5p, hsa-miR-362-3p, hsa-miR-3652, hsa-miR-3662, hsa-miR-3691-3p, hsa-miR-375-3p, hsa-miR-377-3p, hsa-miR-3913-5p, hsa-miR-3941, hsa-miR-423-3p, hsa-miR-4257,
hsa-miR-4278, hsa-miR-429, hsa-miR-4330, hsa-miR-4421, hsa-miR-4430, hsa-miR-4458, hsa-miR-4500, hsa-miR-450a-1-3p, hsa-miR-4639-3p, hsa-miR-4643, hsa-miR-466, hsa-miR-4668-5p, hsa-miR-4684-5p, hsa-miR-4686, hsa-miR-4708-5p, hsa-miR-4716-3p, hsa-miR-4731-3p, hsa-miR-4770, hsa-miR-4775, hsa-miR-4789-3p, hsa-miR-4789-5p, hsa-miR-4801, hsa-miR-5008-5p, hsa-miR-5011-5p, hsa-miR-503-3p,
hsa-miR-504-3p, hsa-miR-548c-3p, hsa-miR-548v, hsa-miR-564, hsa-miR-5693, hsa-miR-5698, hsa-miR-5699-3p, hsa-miR-5699-5p, hsa-miR-593-3p, hsa-miR-603, hsa-miR-6088, hsa-miR-625-5p, hsa-miR-628-5p, hsa-miR-646, hsa-miR-6499-3p, hsa-miR-6513-5p, hsa-miR-6732-3p, hsa-miR-6732-5p, hsa-miR-6794-3p, hsa-miR-6794-5p, hsa-miR-6805-5p, hsa-miR-6818-3p, hsa-miR-6847-5p, hsa-miR-6895-3p, hsa-miR-8485,
hsa-miR-874-5p, hsa-miR-891a-3p, hsa-miR-98-5p
